Organism: Mus musculus (genes given as human orthologs)
Source: Harmonizome dataset ENCODE Transcription Factor Binding Site Profiles
Set type: transcription factor binding site profile
Association: gene-transcription factor binding site profile associations by binding of transcription factor near transcription start site of gene in cell line
Measurement: transcription factor DNA-binding by ChIP-seq

Genes (281):
ID1, RAD54L2, UBC, JUN, BLOC1S3, ASB7, NAB1, SLC2A13, PHF20L1, METTL25B, SYNC, LINS1, USP36, RHNO1, CDK9, LASP1, TELO2, LMLN, NSMCE4A, C2CD2L, PPFIA4, ISG20L2, NLE1, KLF16, DAPK3,
BTBD1, MBTD1, ABCB6, COX5A, YIPF2, SAMD10, SCAMP3, CITED2, POLG2, ADO, A4GALT, SEC31A, HNRNPU, SCO2, DST, DIP2B, PDCD2L, UTP18, MIR3960, ACTL6A, MMAA, LGR4, LGALS1, TIMM29, SRXN1,
ACTL10, PSMC3IP, ZFP36, PIM3, PMEPA1, GAR1, KTI12, PRPF6, GET1, PLA2R1, DDX46, GTF2A2, SNORD49B, PDF, FOXM1, AMDHD2, CAMK2N2, GATC, LRRC8B, DAGLA, PNPO, PCYOX1L, SIPA1, MIR21, KLF10,
PCM1, RAB3D, CDK5R1, CXCL1, NCOA1, COX4I1, RPL29, MTA2, MAP4K2, REX1BD, H3C2, ABI2, PHLDA1, WDFY3, DTD2, TRIAP1, H3C1, H1-2, DROSHA, RHOB, FAM219B, NSG1, BABAM2, CHRNG, KLHL11,
RPL10A, MIR2861, LOC646862, ID3, RAPGEF1, H2AC20, ARL4C, DHRS11, TRIM3, RPL41, VIM, B3GALT4, HNRNPL, C5orf22, SH3GLB1, GAS1, CCNL1, ZC3H10, NME1, MUS81, SCCPDH, MORC3, DES, CHMP2A, CMTR1,
HNRNPR, CNIH3, CDKN3, ECI1, H1-5, MLF2, PCNP, LHFPL2, MYCBP, HES6, TOMM5, MYOD1, KHDC4, RNF19B, FAM89B, RYR3, HSD17B8, CALM1, ZNF622, SLF2, SETD6, NR2F6, ZCCHC14, TRAPPC6A, PFN1,
SPRY2, DUSP6, HNRNPA0, RPS10, CCDC85B, RBM15B, BAG3, UBP1, WHRN, SLC43A2, TM7SF2, MALAT1, TMEM267, HP1BP3, IRX2, CDC42SE2, DONSON, TMEM120B, PAIP2, EMC8, SOX11, RNF167, H2AC21, CDC37L1, TPCN1,
OXA1L, JUNB, CNIH2, PDK4, TMTC4, CPLANE1, NOL7, FRMPD1, STK11, TTLL7, H2BC21, UHMK1, MRPS34, EME2, IPO7, SLC9A9, EGR1, TPD52, H2BC6, SORCS2, SLC25A11, PAM16, NFE2L2, GPX1, C1orf35,
YWHAH, ZNF341, RFC5, PANK4, TMEM268, ZC3H18, PDPK1, C8orf76, NME3, FKBP2, SKIL, AVPI1, KRTAP1-5, TUSC2, SNORD65, NPR3, ACTG1, SIX1, BLOC1S1, STARD3, STON2, TAF10, RNF19A, STMN1, GEMIN4,
RASL11A, SIRT7, H1-1, NCS1, RGS19, RUNX2, AEBP2, GMCL1, ST3GAL1, PAGR1, H2AX, TADA2A, HSPA8, SLC71A1, MIR675, MYH9, H1-3, MYC, ZNF428, RTN4, UBR5, UBE2B, SDC4, DRC10, NEAT1,
TMEM109, GADD45G, MTDH, CHRNA1, SAC3D1, H1-4, TUSC1, HOXC12, PVALB, SPAG7, H2BP2, UNC5B, ABCC5, ZFP36L2, PIAS2, RBKS, KAT6B, SUGT1, ASCL5, SACK1H, NIBAN2, ZBTB42, NDST2, DMPK, UBE2G2,
ZC3HAV1L, INPP5E, SPG21, FAM131A, SNORD49A, TRIO

Gene list: MYOG_C2C12_mm9_1
